# Zfp750 (zinc finger protein 750)

Organism: Mus musculus
Source: DoRothEA, low-confidence levels D and E
Confidence scale: A (highest, curated) to E (lowest, predicted from motifs or co-expression)

Confidence D, positive mode of regulation (454):
5031439G07Rik, Abca13, Abcb11, Abcc5, Ablim1, Ablim2, Ablim3, Acot7, Acsl3, Adgra3, Adgrv1, Adora2b, Afap1, Afdn, Agap1, Ahcyl2, Ahnak, Ak2, Akap6, Aldh1a2, Amotl1, Ank, Ank3, Anks1b, Ano6,
Aoah, Apbb2, App, Arhgap15, Arhgap25, Arhgap26, Arhgap32, Arhgef10l, Arhgef28, Arhgef3, Arhgef4, Arid1b, Arid5b, Asap1, Asap2, Atp8b1, Auts2, Baiap2, Bcar3, Bcl11a, Bcr, Bfsp1, Bhlhe40, Bmal1, Bmper,
Btc, Ca12, Cacna1e, Capn2, Cast, Ccser2, Cd44, Cd82, Cdh22, Cdk5rap2, Cdk6, Cemip2, Chchd6, Chd9, Chn2, Cic, Clvs1, Clxn, Cmtm4, Cnih1, Col16a1, Col28a1, Cracdl, Creb5, Crispld2,
Crybg1, Csgalnact1, Csmd2, Ctif, Ctnnbip1, Ctnnd1, Cux1, Cyrib, Daam1, Dab2ip, Dapk2, Dennd2b, Dio2, Dis3l2, Dlc1, Dlg2, Dlgap4, Dmd, Dnm2, Dock10, Dock4, Dock9, Dsg1a, Dsg1b, Dsg1c,
Dst, Dysf, Ece1, Eef2k, Efna5, Egfr, Egln3, Ehd1, Ehf, Ell, Eml1, Epas1, Epb41l1, Erc1, Ergic1, Ern1, Esr1, Esrrg, Etl4, Ets1, Etv6, Evl, Ext1, Fa2h, Farp1,
Fat1, Fbln1, Fbn2, Fbxw11, Fgfr2, Fggy, Fhl2, Fhod3, Fkbp1a, Flnb, Fndc3b, Foxn3, Foxo3, Frmd4b, Frmd6, Fryl, Fto, G3bp2, Gabbr2, Garnl3, Gas7, Gatad2a, Gclc, Gfod1, Gli3,
Glis3, Gmds, Gna12, Gprasp3, Gramd2b, Grb10, Grhl3, Grik2, Grip1, Gsap, Gse1, Gsn, H13, Hdac9, Hecw2, Herc3, Hivep2, Hk1, Hrh1, Htra1, Ide, Ifrd1, Igf1r, Igf2r, Ikzf2,
Il1rap, Immp2l, Inpp4b, Iqsec1, Itgb6, Itpr1, Itpr2, Jade1, Kalrn, Kank1, Kazn, Kcnk1, Kcnma1, Kctd1, Kctd15, Kdm2b, Kdm4b, Kdm4c, Kif1b, Klf9, Klhl29, Lamb1, Large1, Lhfpl2, Limch1,
Limd1, Lipa, Litaf, Lmo7, Lnx1, Lpp, Lrrfip1, Lsamp, Ltbp1, Lypd6b, Macf1, Macrod2, Mad1l1, Maea, Magi1, Maml3, Maoa, Map3k13, Map3k20, Map4k4, Mapk10, Mapkbp1, Marco, Mast4, Mb21d2,
Mboat2, Mcc, Me3, Mecom, Med15, Mical3, Mipep, Mme, Mprip, Mrtfa, Msi2, Msn, Mtcl1, Mtcl2, Mthfd1l, Mthfd2l, Mtss1, Mylk, Myo18a, Myo1b, Myo1d, Myo1e, Myof, Myrfl, Naaladl2,
Nabp1, Nav2, Ncor2, Ndst1, Nectin1, Nedd4l, Nedd9, Nek10, Nfatc2, Nfia, Nfib, Nhsl1, Niban2, Nlrc5, Npas2, Npas3, Nrcam, Nrp2, Nrxn1, Ntm, Osbpl10, Osbpl3, Osbpl6, P3h2, Pacs1,
Pacsin2, Pag1, Pakap, Pappa, Pard3, Pard3b, Parva, Pawr, Pbx1, Pde1c, Pde4d, Pdgfb, Pdgfc, Pdlim1, Pdlim5, Pdxk, Pfkfb3, Pfkp, Phldb2, Pik3c2g, Pkp1, Plb1, Plcb4, Pld1, Plec,
Plekha7, Plekhg1, Plekhg3, Pllp, Plxna2, Por, Pou2f3, Ppfibp2, Prdm11, Prdm2, Prkag2, Prkce, Prkch, Prkg1, Prlr, Prpf31, Prr5, Prr5l, Psd3, Ptk2b, Ptk7, Ptprd, Ptprf, Ptpru, Pxdn,
Qtman, Rabgap1l, Rad51b, Ralgds, Ralgps1, Rapgef1, Rapgef4, Rasal2, Rbm47, Rbms3, Rbpj, Rere, Rgs3, Rin3, Robo1, Rp1, Rps6ka2, Rreb1, Rtn4, Runx1, Samd4, Sash1, Scmh1, Sec14l1, Sema3a,
Sema3c, Sema4b, Sema5b, Sema6d, Serpinb2, Sh3pxd2a, Sh3pxd2b, Sh3rf2, Sipa1l1, Slc22a23, Slc25a13, Slc2a9, Slc37a2, Slc38a1, Slc44a1, Slc8a1, Slc9a1, Slco3a1, Slit3, Smad3, Smg6, Sorbs2, Sox6, Spag17, Spire1,
Spock1, Spred2, Spsb1, Sptbn1, Sqor, Srrm1, St3gal5, St6gal1, Stard13, Stat3, Stim1, Stk10, Stk3, Stk39, Ston2, Susd4, Svil, Syn3, Syne1, Syne2, Synj2, Tacc2, Tanc1, Tank, Tbc1d1,
Tbc1d10a, Tbc1d14, Tbcd, Tbl1xr1, Tcf4, Tead1, Tenm2, Tenm4, Tet3, Tex2, Tgfbr3, Thada, Thsd7b, Tiam1, Tiam2, Tjp2, Tkt, Tle3, Tln2, Tmc1, Tmcc3, Tmco1, Tnc, Tnip1, Tns1,
Tns3, Tom1l2, Tpd52l1, Tprg1, Trappc9, Trim2, Trim29, Trio, Trp63, Tspan14, Tspan5, Ttc7, Tulp4, Ubash3b, Ube2h, Utrn, Vav3, Vps13d, Wdr64, Wwc1, Xxylt1, Xylt1, Zbtb16, Zbtb7c, Zdhhc14,
Zfp365, Zfp385b, Zmiz1, Zpld1
